microRNA set: FOSL1
Species: Homo sapiens
Database: miEAA, TransmiR Transcription factors precursor

microRNAs (297):
hsa-let-7a-2, hsa-mir-100, hsa-mir-10396a, hsa-mir-10399, hsa-mir-10525, hsa-mir-10526, hsa-mir-11401, hsa-mir-1178, hsa-mir-1180, hsa-mir-1184-1, hsa-mir-1207, hsa-mir-1208, hsa-mir-12115, hsa-mir-12118, hsa-mir-12119, hsa-mir-12133, hsa-mir-12136, hsa-mir-1226, hsa-mir-1227, hsa-mir-1237, hsa-mir-1243, hsa-mir-1244-1, hsa-mir-1245a, hsa-mir-1245b, hsa-mir-1255a,
hsa-mir-125b-1, hsa-mir-1278, hsa-mir-1287, hsa-mir-1288, hsa-mir-1293, hsa-mir-1302-10, hsa-mir-1302-11, hsa-mir-1302-2, hsa-mir-1302-3, hsa-mir-1302-9, hsa-mir-1303, hsa-mir-1304, hsa-mir-1307, hsa-mir-134, hsa-mir-135b, hsa-mir-139, hsa-mir-146a, hsa-mir-146b, hsa-mir-149, hsa-mir-153-1, hsa-mir-1537, hsa-mir-155, hsa-mir-181c, hsa-mir-181d, hsa-mir-190a,
hsa-mir-21, hsa-mir-216a, hsa-mir-219a-1, hsa-mir-22, hsa-mir-221, hsa-mir-222, hsa-mir-2277, hsa-mir-23a, hsa-mir-24-2, hsa-mir-26b, hsa-mir-27a, hsa-mir-3064, hsa-mir-30a, hsa-mir-30c-1, hsa-mir-30e, hsa-mir-3115, hsa-mir-3116-1, hsa-mir-3117, hsa-mir-3122, hsa-mir-3125, hsa-mir-3134, hsa-mir-3137, hsa-mir-3142, hsa-mir-3148, hsa-mir-3150b,
hsa-mir-3158-1, hsa-mir-3159, hsa-mir-3160-1, hsa-mir-3165, hsa-mir-3173, hsa-mir-3174, hsa-mir-3176, hsa-mir-3183, hsa-mir-3184, hsa-mir-3190, hsa-mir-3191, hsa-mir-3194, hsa-mir-3196, hsa-mir-32, hsa-mir-320a, hsa-mir-320b-2, hsa-mir-339, hsa-mir-33a, hsa-mir-33b, hsa-mir-3614, hsa-mir-3646, hsa-mir-3648-2, hsa-mir-3650, hsa-mir-3657, hsa-mir-3660,
hsa-mir-3662, hsa-mir-3664, hsa-mir-3675, hsa-mir-3684, hsa-mir-3691, hsa-mir-378h, hsa-mir-3922, hsa-mir-3926-1, hsa-mir-3926-2, hsa-mir-3973, hsa-mir-423, hsa-mir-4252, hsa-mir-4254, hsa-mir-4260, hsa-mir-4263, hsa-mir-4276, hsa-mir-4282, hsa-mir-4284, hsa-mir-4289, hsa-mir-4296, hsa-mir-4298, hsa-mir-4307, hsa-mir-4310, hsa-mir-4420, hsa-mir-4425,
hsa-mir-4435-1, hsa-mir-4435-2, hsa-mir-4439, hsa-mir-4440, hsa-mir-4448, hsa-mir-4450, hsa-mir-4462, hsa-mir-4479, hsa-mir-4485, hsa-mir-4506, hsa-mir-4511, hsa-mir-4519, hsa-mir-4530, hsa-mir-4639, hsa-mir-4640, hsa-mir-4645, hsa-mir-4648, hsa-mir-4651, hsa-mir-4653, hsa-mir-4657, hsa-mir-466, hsa-mir-4667, hsa-mir-4669, hsa-mir-4685, hsa-mir-4691,
hsa-mir-4692, hsa-mir-4706, hsa-mir-4710, hsa-mir-4720, hsa-mir-4721, hsa-mir-4727, hsa-mir-4738, hsa-mir-4744, hsa-mir-4749, hsa-mir-4750, hsa-mir-4756, hsa-mir-4761, hsa-mir-4769, hsa-mir-4776-2, hsa-mir-4781, hsa-mir-4787, hsa-mir-4796, hsa-mir-4804, hsa-mir-486-1, hsa-mir-4999, hsa-mir-5001, hsa-mir-5008, hsa-mir-5009, hsa-mir-5047, hsa-mir-5087,
hsa-mir-5094, hsa-mir-5188, hsa-mir-5191, hsa-mir-544b, hsa-mir-548aq, hsa-mir-548c, hsa-mir-548d-1, hsa-mir-548e, hsa-mir-548h-3, hsa-mir-548s, hsa-mir-548u, hsa-mir-551a, hsa-mir-554, hsa-mir-557, hsa-mir-558, hsa-mir-5582, hsa-mir-5584, hsa-mir-5585, hsa-mir-5587, hsa-mir-559, hsa-mir-568, hsa-mir-569, hsa-mir-5692b, hsa-mir-5697, hsa-mir-5700,
hsa-mir-5702, hsa-mir-5708, hsa-mir-583, hsa-mir-584, hsa-mir-587, hsa-mir-589, hsa-mir-601, hsa-mir-604, hsa-mir-6079, hsa-mir-6090, hsa-mir-612, hsa-mir-6125, hsa-mir-6132, hsa-mir-6134, hsa-mir-614, hsa-mir-616, hsa-mir-6165, hsa-mir-619, hsa-mir-623, hsa-mir-636, hsa-mir-6504, hsa-mir-6506, hsa-mir-6510, hsa-mir-6513, hsa-mir-6514,
hsa-mir-6516, hsa-mir-658, hsa-mir-659, hsa-mir-661, hsa-mir-663a, hsa-mir-6728, hsa-mir-6730, hsa-mir-6732, hsa-mir-6738, hsa-mir-6748, hsa-mir-6753, hsa-mir-6758, hsa-mir-6762, hsa-mir-6766, hsa-mir-6771, hsa-mir-6776, hsa-mir-6777, hsa-mir-6782, hsa-mir-6789, hsa-mir-6802, hsa-mir-6803, hsa-mir-6804, hsa-mir-6810, hsa-mir-6814, hsa-mir-6816,
hsa-mir-6817, hsa-mir-6823, hsa-mir-6831, hsa-mir-6835, hsa-mir-6842, hsa-mir-6843, hsa-mir-6844, hsa-mir-6848, hsa-mir-6859-1, hsa-mir-6859-3, hsa-mir-6860, hsa-mir-6864, hsa-mir-6865, hsa-mir-6866, hsa-mir-6874, hsa-mir-6875, hsa-mir-6876, hsa-mir-6889, hsa-mir-6892, hsa-mir-7109, hsa-mir-711, hsa-mir-7113, hsa-mir-7150, hsa-mir-762, hsa-mir-7844,
hsa-mir-7845, hsa-mir-7847, hsa-mir-7850, hsa-mir-7853, hsa-mir-7854, hsa-mir-7855, hsa-mir-7973-1, hsa-mir-7973-2, hsa-mir-7974, hsa-mir-8066, hsa-mir-8069-2, hsa-mir-8075, hsa-mir-8082, hsa-mir-8085, hsa-mir-8086, hsa-mir-936, hsa-mir-937, hsa-mir-938, hsa-mir-942, hsa-mir-9898, hsa-mir-9901, hsa-mir-9986
